enriching gene set associated with HNF1A-AS1
Homo sapiens, Enrichr library Enrichr Users Contributed Lists 2020

Set type: gene lists contributed by users
Resource: https://maayanlab.cloud/Enrichr

Genes (71):
ZNF878, STRC, CCNT2, CATSPER2, CCDC191, KCNQ1OT1, KHDC4, ANKHD1, CCNL1, PHF14, GPHRA, EFCAB3, FAM186A, NME9, ANKHD1-EIF4EBP3, AGAP1, UNC5CL, PPM1H, SAPCD1, SLC9A8, LRRC39, MSH5, MIR25, RETREG1, AMY1A,
AMY1C, LUC7L3, SLC26A8, PABPC1L, AHSA2P, CLDN20, SPACA4, EML4, LPIN3, LHX4, NLRP9, RBM39, TAC4, SPDYE4, COX19, ZMYND8, RRN3P2, STX16, PUS10, DNAH6, THUMPD3-AS1, IFT172, KIF3B, EMILIN3, AKAP9,
KIAA0319L, ANKRD49, TTC13, CCNL2, SCYL3, RRN3, PIWIL4, GCNT7, AFTPH, GPHRB, AMY2B, PRRC2C, SS18L1, MBTD1, GORAB, AMY2A, LRP5, STRCP1, DCDC2B, POLG2, AMY1B
